Organism: Homo sapiens
Source: Enrichr library Rummagene transcription factors
Set type: gene sets mined from supplementary tables of open-access papers
Resource: https://rummagene.com/

Genes (225):
AARS1 ABCG1 ABTB1 ADK AGO4 AK8 AKAP9 ALDH18A1 AMER2 ANK3 ANO5 APBB1 ARL14EP ARL15 ASAH1 ASNS ATF3 ATF5 ATXN7L3B BAZ2A BIRC2 BTBD9 BTG1 C1QL3 CAMK1G
CARD19 CARS1 CD63 CDC42EP3 CDKN1A CEBPB CEBPG CELF4 CEP290 CHAC1 CLASP2 CLDN34 CMTR1 COL16A1 CRTAC1 CSAD CTH DACH1 DALRD3 DBN1 DDAH2 DDIT4 DIPK1A DLL3 DUSP5
EBF1 EFNB1 EHD1 EIF1 EIF2AK3 EIF2S2 EIF2S3 EIF2S3B EIF3C EIF3CL EIF4EBP1 ELAVL2 EPB41L5 EPRS1 ERCC3 EXOC7 FAM204A FAM8A1 FBRSL1 FBXL6 FIBP FZD2 GAMT GCLM GDPD5
GFRA1 GLIPR2 GLMP GLRX GOLM2 GPM6A GPT2 GRINA GRM4 HAUS7 HAX1 HERPUD1 HEXA HSPA9 IAH1 IARS1 IER3 IGSF21 INSM1 IRX5 IRX6 ISLR2 KCNC1 KCNE5 KCTD10
KLF4 KLHDC8B KMT2D KMT2E KRIT1 LCORL LEMD2 LHX3 LINGO3 LRP11 LRP1B MFAP4 MICU1 MMD2 MRPL4 MRPS35 MTHFD2 NADK2 NARS1 NCBP3 NDFIP2 NEUROD4 NRIP1 NRSN1 OSER1
OTUB2 P3H3 PCK2 PCP2 PCP4 PHF10 PHGDH PIAS1 PID1 PIK3IP1 PJA2 PLCD1 PLPPR2 PNISR PPM1H PPP3CA PREX2 PSAT1 PTBP2 PTPRF PURA PYCR1 QSER1 RAB24 RASGEF1B
RASSF8 RAX RBFOX1 RBM24 RELN REM2 RET RGR RORA RPL27 RPRM RPS27 RRAGA RRAGD RSRP1 RUNX2 SARAF SATB2 SERINC5 SESN1 SHMT2 SLC17A6 SLC1A4 SLC1A5 SLC22A17
SLC24A5 SLC25A33 SLC27A3 SLC3A2 SLC7A3 SLC7A5 SNX10 SPCS2 SPOCK2 ST13 ST13P4 ST13P5 TAFA2 TAMALIN TARS1 TCERG1L TCF12 TCN2 THRB TIGD2 TMEM132E TMEM200C TMEM215 TMEM243 TOB2
TOX3 TP53I11 TRA2A TRAPPC2L TRIB2 TRIB3 TRPS1 TSPAN31 TXNIP UBAP1L UBXN1 UNC45A UNCX UQCC3 USP19 VEZF1 VPS37A VPS37B VPS50 WDR6 YARS1 YIPF4 YPEL5 ZDHHC16 ZNF536

Gene set: PMC6607928-iovs-60-07-32 File S11.xlsx-no Change NRL Mutants-Human Gene Ortholog NRL
Study: PMC6607928
